Organism: Homo sapiens
Source: Enrichr library Virus-Host PPI P-HIPSTer 2020
Set type: human proteins that interact, or are predicted to interact, with a virus or viral protein
Resource: http://phipster.org/

Genes (57):
ABL1 APP ATM BAG3 BRCA1 CALR CBX5 CD8A CDK2 CSNK2A1 CTNNB1 CUL1 CUL3 DIAPH1 ENAH EP300 ESR1 EVL EZR FASLG FN1 GRB2 GSK3B HSP90AA1 HSP90AB1
LILRB1 MSN NDUFA9 NPM1 PAICS PKM PLEC SFN SOS2 SQSTM1 SRC SRPK2 STAT1 STAT3 SUMO2 TAP2 TERF1 TERF2 TK1 TP53 TRAF2 TRIB3 VARS1 VCAM1 VCP
WASF1 YWHAB YWHAE YWHAG YWHAH YWHAQ YWHAZ

Set: Human calicivirus NLV/GII/Langen1061/2002/DE full_polyprotein 1..1699
